Relations of Homo sapiens GPR161 in curated interaction databases, through Pathway Commons

GPR161 interacts with ATP2B2 (IntAct/BioGRID) [PMID 28514442, 33961781]; BRCA1 (BioGRID) [PMID 26831064]; BTRC (IntAct/BioGRID) [PMID 28514442, 33961781]; CCR2 (IntAct/BioGRID) [PMID 28298427]; CLDN19 (IntAct/BioGRID) [PMID 32296183]; COMT (IntAct/BioGRID) [PMID 32296183]; CREBBP (BioGRID) [PMID 32238831]; DNAAF8 (BioGRID) [PMID 33961781]; EFNA5 (IntAct/BioGRID) [PMID 32296183]; FBXW11 (IntAct/BioGRID) [PMID 28514442, 33961781]; GNB4 (IntAct/BioGRID) [PMID 28514442]; GOLGA5 (IntAct/BioGRID) [PMID 28514442, 33961781]; GPR35 (IntAct/BioGRID) [PMID 28298427]; JPH1 (IntAct/BioGRID) [PMID 28514442]; LMBR1 (IntAct/BioGRID) [PMID 28514442, 33961781]; MOV10 (BioGRID) [PMID 22658674]; PLEC (IntAct/BioGRID) [PMID 30021884]; PRKACA (IntAct/BioGRID) [PMID 23455922, 28514442, 32707033, 33961781]; PRKACB (IntAct/BioGRID) [PMID 28514442, 32707033, 33961781]; PRKACG (IntAct/BioGRID) [PMID 28514442, 33961781]; PRKAR1A (IntAct/BioGRID) [PMID 26186194, 28514442, 31515488, 33961781]; PRKAR1B (IntAct/BioGRID) [PMID 28514442, 33961781]; RAB11A (BioGRID) [PMID 33961781]; RTN4 (IntAct/BioGRID) [PMID 28514442, 33961781]; SLC30A2 (IntAct/BioGRID) [PMID 32296183].
GPR161 interacts with TRIM25 (BioGRID) [PMID 29117863]; UBE2Q1 (IntAct/BioGRID) [PMID 28514442]; UPK1B (IntAct/BioGRID) [PMID 32296183]; USP12 (IntAct/BioGRID) [PMID 28514442, 33961781].